Tension Headache
Homo sapiens, DisGeNET, all sources

UMLS: C0033893
Class: Disease or Syndrome

Score 0.1 to 0.3 (1):
- NOTCH3 (notch receptor 3)

Score below 0.1, mostly text-mined (11):
APOE, AVP, ACE, ESR1, IL6, LTA, MAOA, MAOB, PGR, TNF, SDS
